Organism: Rattus norvegicus
Source: Gene Ontology annotations
Aspect: molecular function
Evidence codes: IBA biological aspect of ancestor; IDA direct assay; ISO sequence orthology; TAS traceable author statement

Genes annotated directly (2):
- Slc10a2 (solute carrier family 10 member 2): enables, TAS PMID:11509565; IDA PMID:8770054; IBA
- Slc10a1 (solute carrier family 10 member 1): enables, TAS PMID:12105223; IDA PMID:1961729; IBA

Genes annotated directly: enables, IBA (4):
Slc10a3, Slc10a4, Slc10a5, Slc10a6

Shown not to apply (1):
- Slc10a4 : enables, ISO

GO term: bile acid:sodium symporter activity
Enables the transfer of a solute or solutes from one side of a membrane to the other according to the reaction: bile acid(out) + Na+(out) = bile acid(in) + Na+(in).
Identifier: GO:0008508
Synonyms: sodium/bile acid symporter activity
Parent terms: is a organic acid:sodium symporter activity; is a bile acid transmembrane transporter activity; is a secondary active monocarboxylate transmembrane transporter activity
